Organism: Mus musculus
Source: RegNetwork

Targets (3):
- Tet2 (tet methylcytosine dioxygenase 2)
- Stra8 (stimulated by retinoic acid gene 8)
- Tet1 (tet methylcytosine dioxygenase 1)

Regulator: Arid4b (AT-rich interaction domain 4B)
